Organism: Rattus norvegicus
Source: Gene Ontology annotations
Aspect: cellular component
Evidence codes: IBA biological aspect of ancestor; IEA electronic annotation; ISO sequence orthology

Genes annotated directly (2):
- Rad17 (RAD17 checkpoint clamp loader component): is active in, IBA
- Rif1 (replication timing regulatory factor 1): is active in, IBA; IEA; ISO

Further genes annotated to more specific terms (11):
- Stn1 (STN1 subunit of CST complex)
- Terf2ip (TERF2 interacting protein)
- Pot1 (protection of telomeres 1)
- Terf2
- Ctc1 (CST telomere replication complex component 1)
- Ten1 (TEN1 subunit of CST complex)
- Acd (ACD, shelterin complex subunit and telomerase recruitment factor)
- Pot1b (protection of telomeres 1B)
- Tinf2 (TERF1 interacting nuclear factor 2)
- Terb1 (telomere repeat binding bouquet formation protein 1)
- Terf1

GO term: chromosome, telomeric repeat region
A complex of DNA and protein that seals the end of a chromosome. The telomeric repeat DNA consists of simple tandemly repeated sequences specific for each species. Typically one strand is G-rich and the other C-rich. The G-rich strand forms a 3'-terminal overhang, the length of which varies with species. The single strand overhang is bound by a variety of proteins, including telomere capping proteins that bind to the single-stranded DNA and seal the telomeric loop.
Identifier: GO:0140445
Parent terms: is a chromosome, telomeric region
Child terms with annotated genes: telomere cap complex (11)
